Phenotype: abnormal cell morphology
Species: Mus musculus
Database: Mouse Genome Informatics, Mammalian Phenotype annotations of single-gene genotypes
Description: any structural anomaly of the minute protoplasmic masses that make up organized tissues and which are the fundamental structural and functional units of living organisms
Identifier: MP:0000358
Synonyms: abnormal cell content or morphology
Parent terms: is a cellular phenotype
Child terms with annotated genes: abnormal intestine goblet cell morphology (62); abnormal glial cell morphology (351); abnormal cell mass (2); abnormal plasma membrane morphology (15); abnormal enteroendocrine cell morphology (14); abnormal mesangial cell morphology (38); abnormal interstitial cell of Cajal morphology (3); abnormal foam cell morphology (965); abnormal cilium morphology (440); abnormal intracellular organelle morphology (928); abnormal cellular ATP level (18); abnormal oligodendrocyte progenitor morphology (10); abnormal brush cell morphology (2); abnormal middle ear goblet cell morphology (5); abnormal corneocyte morphology (18)
Further genes annotated only to more specific terms: 2074

Genes whose perturbation gives this phenotype (81):
- 2700049A03Rik (RIKEN cDNA 2700049A03 gene): 2700049A03Rik<tm1Blnw>/2700049A03Rik<tm1Blnw> PMID:25251415
- Arhgap1 (Rho GTPase activating protein 1): Arhgap1<tm1Yizh>/Arhgap1<tm1Yizh> PMID:16157885
- Arpc3 (actin related protein 2/3 complex, subunit 3): Arpc3<Tn(sb-lacZ,GFP)T5.117Jtak>/Arpc3<Tn(sb-lacZ,GFP)T5.117Jtak> PMID:16880528
- Arsb (arylsulfatase B): Arsb<tm1Cptr>/Arsb<tm1Cptr> PMID:8710849; Arsb<tm1Cptr>/Arsb<tm1Cptr> PMID:12904606
- Atat1 (alpha tubulin acetyltransferase 1): Atat1<tm1.2Phep>/Atat1<tm1.2Phep> PMID:23748901
- Atp2c1 (ATPase, Ca++-sequestering): Atp2c1<tm1Ges>/Atp2c1<tm1Ges> PMID:17597066
- Atp7a (ATPase, copper transporting, alpha polypeptide): Atp7a<Mo-blo>/? PMID:20889
- Atxn2l (ataxin 2-like): Atxn2l<em1Aub>/Atxn2l<em1Aub> PMID:32698485
- Aurkb (aurora kinase B): Aurkb<tm1.1Mama>/Aurkb<tm1.1Mama> PMID:21613325
- Bcar1 (breast cancer anti-estrogen resistance 1): Bcar1<tm1Hhi>/Bcar1<tm1Hhi> PMID:9697697
- Blm (Bloom syndrome, RecQ like helicase): Blm<tm1Ches>/Blm<tm1Ches> PMID:9808625
- Braf (B-Raf proto-oncogene, serine/threonine kinase): Braf<tm1Bbd>/Braf<+> PMID:21383153
- Btrc (beta-transducin repeat containing protein): Btrc<tm1Kin>/Btrc<tm1Kin> PMID:12843402
- Cav1 (caveolin 1, caveolae protein): Cav1<tm1Mls>/Cav1<tm1Mls> PMID:17517963
- Cc2d1a (coiled-coil and C2 domain containing 1A): Cc2d1a<tm1.2Thkn>/Cc2d1a<tm1.2Thkn> PMID:26720614
- Ccp110 (centriolar coiled coil protein 110): Ccp110<tm1.2Asw>/Ccp110<tm1.2Asw> PMID:26965371
- Cd44 (CD44 antigen): Cd44<tm1Mak>/Cd44<tm1Mak> PMID:15126101
- Cep120 (centrosomal protein 120): Cep120<tm1.2Blnw>/Cep120<tm1.2Blnw> PMID:25251415
- Cep57 (centrosomal protein 57): Cep57<em1Jvd>/Cep57<em1Jvd> PMID:30035751; Cep57<em1Jvd>/Cep57<+> PMID:30035751; Cep57<em1Jvd>/Cep57<em2Jvd> PMID:30035751
- Cfap157 (cilia and flagella associated protein 157): Cfap157<tm1d(EUCOMM)Hmgu>/Cfap157<tm1d(EUCOMM)Hmgu> PMID:27965440; Cfap157<tm1b(EUCOMM)Hmgu>/Cfap157<tm1b(EUCOMM)Hmgu> PMID:27965440
- Clip2 (CAP-GLY domain containing linker protein 2): Clip2<tm1.1Gal>/Clip2<tm1.1Gal> PMID:12195424
- Col10a1 (collagen, type X, alpha 1): Col10a1<tm1.1Rpbh>/Col10a1<tm1.1Rpbh> PMID:19834559
- Col1a1 (collagen, type I, alpha 1): Col1a1<Aga2>/Col1a1<+> PMID:22589248
- Cttn (cortactin): Cttn<Gt(RRS284)Byg>/Cttn<+> PMID:20004659
- Ddit4 (DNA-damage-inducible transcript 4): Ddit4<tm1Lwe>/Ddit4<tm1Lwe> PMID:15988001
- Dkc1 (dyskeratosis congenita 1, dyskerin): Dkc1<tm1Ppp>/Dkc1<+> PMID:12522253
- Extl2 (exostosin-like glycosyltransferase 2): Extl2<tm1Hkit>/Extl2<tm1Hkit> PMID:23395820
- Fdx1 (ferredoxin 1): Fdx1<tm1Xch>/Fdx1<+> PMID:38251655
- Fkbp10 (FK506 binding protein 10): Fkbp10<tm2a(EUCOMM)Wtsi>/Fkbp10<tm2a(EUCOMM)Wtsi> PMID:24777781
- Flot2 (flotillin 2): Flot2<tm1Mak>/Flot2<tm1Mak> PMID:23146906
- Gan (giant axonal neuropathy): Gan<tm1Yany>/Gan<tm1Yany> PMID:16303566
- Gcn1 (GCN1 activator of EIF2AK4): Gcn1<em2Itohk>/Gcn1<em2Itohk> PMID:32324833
- Gla (galactosidase, alpha): Gla<tm1Kul>/Y PMID:9122231
- Gnptab (N-acetylglucosamine-1-phosphate transferase, alpha and beta subunits): Gnptab<tm1Dkji>/Gnptab<tm1Dkji> PMID:26857995
- Gpx1 (glutathione peroxidase 1): Gpx1<tm1Kola>/Gpx1<tm1Kola> PMID:14732290
- Gusb (glucuronidase, beta): Gusb<mps>/Gusb<mps> PMID:2111021
- Hmbox1 (homeobox containing 1): Hmbox1<Gt(Ayu21-T346)Imeg>/Hmbox1<Gt(Ayu21-T346)Imeg> PMID:23685356
- Intu (inturned planar cell polarity protein): Intu<tm1.2Aliu>/Intu<tm1.2Aliu> PMID:25774014
- Itsn1 (intersectin 1 (SH3 domain protein 1A)): Itsn1<tm1.1Mapr>/Itsn1<tm1.1Mapr> PMID:18676989; Itsn1<tm2.1Mapr>/Itsn1<tm2.1Mapr> PMID:18676989
- Katnb1 (katanin p80 (WD40-containing) subunit B 1): Katnb1<tm1a(EUCOMM)Hmgu>/Katnb1<tm1a(EUCOMM)Hmgu> PMID:25521379
- Mia3 (MIA SH3 domain ER export factor 3): Mia3<tm1Lex>/Mia3<tm1Lex> PMID:21606205
- Mical1 (microtubule associated monooxygenase, calponin and LIM domain containing 1): Mical1<tm1.2Past>/Mical1<tm1.2Past> PMID:25007825
- Mks1 (MKS transition zone complex subunit 1): Mks1<tm1a(EUCOMM)Wtsi>/Mks1<tm1a(EUCOMM)Wtsi> PMID:23454480
- Mtss1 (MTSS I-BAR domain containing 1): Mtss1<Gt(CSC156)Byg>/Mtss1<Gt(CSC156)Byg> PMID:21695258
- Mtus1 (mitochondrial tumor suppressor 1): Mtus1<Gt(RRA048)Byg>/Mtus1<Gt(RRA048)Byg> PMID:22200760
- Nckipsd (NCK interacting protein with SH3 domain): Nckipsd<tm1.2Toft>/Nckipsd<tm1.2Toft> PMID:19778379
- Pex11a (peroxisomal biogenesis factor 11 alpha): Pex11a<tm1Itl>/Pex11a<tm1Itl> PMID:23169785
- Pfn1 (profilin 1): Pfn1<tm1Fgi>/Pfn1<+> PMID:36599901
- Pggt1b (protein geranylgeranyltransferase type I, beta subunit): Pggt1b<tm1.1Mbrg>/Pggt1b<tm1.1Mbrg> PMID:17476360
- Pikfyve (phosphoinositide kinase, FYVE type zinc finger containing): Pikfyve<tm1.2Ashi>/Pikfyve<+> PMID:21349843
- Plec (plectin): Plec<tm3Gwi>/Plec<tm3Gwi> PMID:16344482
- Ppp1r13l (protein phosphatase 1, regulatory subunit 13 like): Ppp1r13l<tm1.1Xlu>/Ppp1r13l<tm1.1Xlu> PMID:21930934
- Ppp5c (protein phosphatase 5, catalytic subunit): Ppp5c<tm1.2Rhon>/Ppp5c<tm1.2Rhon> PMID:21921034
- Prkar1a (protein kinase, cAMP dependent regulatory, type I, alpha): Prkar1a<tm1Gsm>/Prkar1a<tm1Gsm> PMID:12004056
- Prkci (protein kinase C, iota): Prkci<tm1Hed>/Prkci<tm1Hed> PMID:15322187; Prkci<tm1.1Rfar>/Prkci<tm1.1Rfar> PMID:23690951
- Ptk2 (PTK2 protein tyrosine kinase 2): Ptk2<tm1Imeg>/Ptk2<tm1Imeg> PMID:7566154
- Rasl10b (RAS-like, family 10, member B): Rasl10b<tm1Eno>/Rasl10b<tm1Eno> PMID:17984325
- Rhoc (ras homolog family member C): Rhoc<tm1Mak>/Rhoc<tm1Mak> PMID:16107613
- Rnaseh2b (ribonuclease H2, subunit B): Rnaseh2b<tm1Hgu>/Rnaseh2b<tm1Hgu> PMID:22579044
- Rps6 (ribosomal protein S6): Rps6<tm1Om>/Rps6<tm1Om> PMID:16166381
- Sgsh (N-sulfoglucosamine sulfohydrolase (sulfamidase)): Sgsh<mps3a>/Sgsh<mps3a> PMID:10561464
- Shc1 (src homology 2 domain-containing transforming protein C1): Shc1<tm1Paw>/Shc1<tm1Paw> PMID:10809671
- Slc17a5 (solute carrier family 17 (anion/sugar transporter), member 5): Slc17a5<tm1Lex>/Slc17a5<tm1Lex>
- Smad1 (SMAD family member 1): Smad1<tm2Sor>/Smad1<tm2Sor> PMID:15198985
- Spart (spartin): Spart<tm1.1Xen>/Spart<tm1.1Xen> PMID:22619377
- Ston1 (stonin 1): Ston1<tm1.1Tmar>/Ston1<tm1.1Tmar> PMID:26437238
- Stxbp2 (syntaxin binding protein 2): Stxbp2<m1Anu>/Stxbp2<m1Anu>
- Sulf1 (sulfatase 1): Sulf1<tm1Mmas>/Sulf1<tm1Mmas> PMID:22298771
- Sulf2 (sulfatase 2): Sulf2<tm1Mmas>/Sulf2<tm1Mmas> PMID:22298771
- Tbc1d20 (TBC1 domain family, member 20): Tbc1d20<bs>/Tbc1d20<bs> PMID:24239381; Tbc1d20<em1Djsi>/Tbc1d20<em1Djsi> PMID:25476608
- Tdrd6 (tudor domain containing 6): Tdrd6<tm1Jess>/Tdrd6<tm1Jess> PMID:19345099
- Tmem127 (transmembrane protein 127): Tmem127<tm1.1Pdah>/Tmem127<tm1.1Pdah> PMID:24334765
- Trip11 (thyroid hormone receptor interactor 11): Trip11<Gt(AJ0490)Wtsi>/Trip11<Gt(AJ0490)Wtsi> PMID:19112494
- Trp53inp1 (transformation related protein 53 inducible nuclear protein 1): Trp53inp1<tm1Acar>/Trp53inp1<tm1Acar> PMID:25828351
- Tyr (tyrosinase): Tyr<c-25H>/Tyr<c-25H> PMID:521742
- Usp10 (ubiquitin specific peptidase 10): Usp10<tm1Fuj>/Usp10<tm1Fuj> PMID:23230274
- Vim (vimentin): Vim<tm1Cba>/Vim<tm1Cba> PMID:9625752; Vim<tm2Cba>/Vim<tm2Cba> PMID:9625752
- Vps25 (vacuolar protein sorting 25): Vps25<m1Lis>/Vps25<m1Lis> PMID:25373905
- Vps54 (VPS54 GARP complex subunit): Vps54<wr>/Vps54<wr> PMID:1117319
- Ybx1 (Y box protein 1): Ybx1<tm1Tuch>/Ybx1<tm1Tuch> PMID:17082189
- Zyx (zyxin): Zyx<tm1Mbk>/Zyx<tm1Mbk> PMID:16505170
